Mutilating palmoplantar keratoderma with periorificial keratotic plaques
Homo sapiens, Orphanet rare diseases and associated genes

A hereditary palmoplantar keratoderma characterized by the combination of bilateral mutilating transgredient palmoplantar keratoderma and periorificial keratotic plaques.

Identifier: ORPHA:659
Parent terms: is a Autosomal dominant diffuse mutilating palmoplantar keratoderma

Associated genes (3):
- TRPV3 (transient receptor potential cation channel subfamily V member 3): disease-causing germline mutation(s) (gain of function), PMID:22405088
- PERP (p53 apoptosis effector related to PMP22): disease-causing germline mutation(s), PMID:30321533
- MBTPS2 (membrane bound transcription factor peptidase, site 2): disease-causing germline mutation(s), PMID:22931912
